AURKA (aurora kinase A)
Homo sapiens, KEA3, PhosD.All library

Content: substrates predicted by PhosD

Predicted substrates (688):
MEX3D, RAB1A, RACGAP1, SP140, TP53, ASCC2, PAK3, VAV1, MSL2, TAF5L, DCAF6, H2BC21, ISL1, PRKCI, PARD3, PPP2R2B, FBXW11, RNF2, PRKDC, SYK, TAF6, PALB2, MTOR, PDLIM7, TRIM74,
TEP1, CDC25A, NR2F1, RBX1, CDK5, MKRN1, EDAR, PIN1, CAPN1, REPS2, YAP1, CILK1, WDCP, UBR2, PLS3, SRPK2, ETV6, RAB35, DNMT3L, CUL9, WDR77, LPP, RAB8B, TRADD, GATA3,
CHFR, S100B, HNF4A, GSK3A, RFFL, TRIM28, PPFIA1, AKT3, ERG, UTRN, DCAF7, TOPBP1, CHD3, TRIM21, ARL3, FGR, KMT2C, PPP2R2A, CSNK2A2, HIPK2, RHOA, SPAG9, USP49, GRB7, ITSN1,
MNAT1, KAT6A, RNF144B, SHKBP1, H2AZ1, BIRC3, SIPA1L1, ACTN4, CHD4, PLEKHA1, RNF20, SMURF2, N4BP2, THRA, RIPK1, LIMK2, BAG3, SMARCC1, WDR36, MAP2K5, NIN, RCN2, BRAP, ING5, TNK2,
SIPA1L3, FHL1, NLRP12, PHLDB2, NSFL1C, RELB, RNF40, TLE4, TRIM27, USP20, RAB11A, TSSK6, PLCG2, FAS, RIT1, LATS2, LETM1, PGR, TRIOBP, EIF5B, SELENBP1, CSTF1, RAE1, ESRRA, LIMD1,
CDK11B, HIPK1, LONRF1, BUB1B, NLRP3, SAV1, CDK10, SPTAN1, TPPP, RHPN2, PHF1, PATJ, GTPBP4, AR, PARD6G, JADE1, MDC1, UBR7, PIAS4, PAN2, RASSF8, DUSP9, RFC1, HUWE1, EPHA4,
DPF2, WDR5, PLCB3, CHAF1B, STAT3, TRAF6, MTF2, MAPK11, RING1, PARP1, SUPT3H, NFYB, FADD, TAF9, AJUBA, IQGAP1, TGFB1I1, AKT2, RYK, VPS13D, IGF1R, RAB1B, CDK16, RASGRF1, PARD6A,
MYL6B, TNFRSF10B, NLRP7, LMO4, TBL2, NR4A3, STK4, AKT1, PLAA, RAB5C, PALS1, TOPORS, DAPK1, REV1, TTN, HGS, LMO7, IKBKB, ETS2, RIPK3, TNFRSF1A, SPDEF, HLTF, PHF12, NR4A1,
PHF20L1, HPCA, RAP2A, PTK2, HECW1, RNF6, KDM5A, CDK1, RALGPS1, FYN, SH2B1, UBXN7, PRKACA, ARF1, MAGI1, RBBP6, NEDD4, THOC1, CENPT, SPTBN1, TBL1XR1, NFATC2, CHEK1, REL, WDR6,
NBR1, LLGL1, PRKCZ, AHNAK, BMX, NFKB1, SOS2, MAP3K3, BAZ1B, TP63, BRSK2, RAP2B, CAPNS1, YES1, H2AC20, MAPK7, PHLPP1, CRMP1, TRIM46, DDB1, WDR26, MATK, BLK, RAB2A, RAG1,
WEE1, RAB10, ING2, RFWD3, NR2C1, RNF14, CXXC1, TRIM39, BARD1, BUB1, STYK1, GSK3B, AURKB, MAPK14, DAPK3, PRKD1, DBF4, TNFRSF10A, CHEK2, INPPL1, PHKG2, RASSF2, PLD1, ANK3, TP53BP1,
RBBP4, GRIP1, HDAC6, RACK1, FLG, S100A11, MELK, MED16, ILK, KDM4B, S100A4, CNKSR1, SRC, H3C1, RNF126, COP1, CASK, USP44, DRG1, TAF5, TRIM32, TTK, MYL12A, SETD2, STAT5A,
THRB, BIRC2, RAC3, RBPJ, PLK3, STXBP4, FBXW7, UHRF1, OSBPL6, PEA15, MAPRE2, DMPK, NR1H2, ARHGEF11, PLEKHA5, ARHGEF17, DPYSL2, RUNX3, RAD23A, LNX2, GNB4, FLNA, CDK8, HECW2, UBR1,
STK16, PHF20, SIPA1L2, RGS3, PPARG, ESR1, MAP3K20, DLC1, IRAK1, CBLL1, ASPM, ERBB2, S100A8, CDK12, RPS6KA1, VRK3, UBXN6, ATM, RHOC, NSD2, SOS1, MDM4, CSNK1A1, FLNB, STK38,
FLI1, PML, STRN, H2AC4, BTK, PRKCD, FHL2, STUB1, PDLIM1, CDK9, S100A1, LIN7C, RAB4A, TP73, SPTBN4, AURKC, MACROH2A1, RALGDS, MAPK8, RPS6KA3, PTPN13, CAMSAP3, MKNK2, ITCH, RIOK3,
WDR18, RASAL2, H2BC10, ADAP1, RASGRP1, BRCA1, RTKN2, TRIM59, MAPRE3, RNF31, GATAD2A, NR3C2, TIAM1, CDK11A, CFLAR, PPP1R9B, IRS1, EGFR, ECT2, THOC3, HIPK3, TLE3, WWOX, UBE2K, ESR2,
CDK6, PTK6, ATR, RUNX1, ROCK1, SCYL2, TRIM68, UBXN1, PRKCA, SQSTM1, DYNC1I1, EFCAB6, MAPK1, RLIM, NR3C1, TLK1, KDM5B, UBQLN4, RXRA, PRKCB, OTUD7A, GNB2, JAK1, H2BC26, APPL1,
RBBP5, CSNK2A1, STK3, DDB2, H2BC13, PRP4K, RAD23B, ERBB4, PIAS3, PIK3CA, TBK1, IFI16, RNASEL, RARA, RPS6KA5, DYRK1A, CDC20, H4C16, VAV3, NR2C2, FAF1, RNF39, CALU, SYVN1, MAP3K1,
PDCD6, RAN, PJA2, PAXIP1, RAP1A, PAK2, GAB1, PLEKHG1, RNF139, RADIL, MYD88, AFDN, KMT2E, LATS1, UBE4B, TEC, TIAM2, ZMYND11, NINL, PRKCG, CASP9, ING1, HCK, PCGF2, VRK1,
H2AX, PPP3R1, KMT2D, NSD1, LRRK2, PLCB1, JAK2, RPS6KB1, CSK, MAPK3, PIM1, CNKSR2, PAK4, PIDD1, TP53RK, MPP1, EIF3I, TRRAP, TAF9B, ETS1, SGK3, CENPA, CSNK1E, VAV2, NUAK1,
KIF1A, EXOC8, PHF8, SGK1, DVL2, MAPRE1, STAT1, TRIM24, VRK2, PRKCH, PLCG1, FKBP14, NEK9, RBCK1, KDM2B, EIF3B, FES, RASSF5, MICAL1, KDM4C, MAST2, GNB1, DAB2IP, NR4A2, TRAF2,
TNRC6B, MAK, WDR33, PLK1, BCL2L11, DCAF1, DEDD, CDK4, BMI1, RUNX2, CASP8, EIF2AK2, LYN, H3-4, WDR48, EPHA3, PAK6, TJP2, RCHY1, AIRE, ING4, STAT6, NR5A1, RAP1B, NRBP1,
CASP1, AURKA, CAD, CDK2, RASSF1, EED, MYLK2, RNF128, RBBP7, RASA1, TRIM8, IRS2, PIM2, ABL2, MAP3K11, LIMK1, BIRC6, MPDZ, H2BC3, FAF2, RNF7, TRIM2, CLK3, AKAP13, RAF1,
CALML5, STAP1, PBK, ZYX, HPCAL1, EEF2, SMARCC2, NLRP10, PLEKHA7, RAB6A, PLCD1, MYL6, UBQLN2, EFTUD2, XIAP, UBAP2L, BPTF, UHRF2, RAB34, MYL9, WWC1, NLK, ASH1L, REPS1, TAF1C,
MAPKAPK5, SRPK1, ARPC1B, CARD9, RELA, RGL2, GIPC1, MAPK6, GRWD1, ABR, SFMBT1, NUB1, GORASP1, TNIK, TLE1, DGKI, TAGLN2, VHL, USP39, PDZD11, NR0B2, STRAP, PPFIBP1, USP33, CSNK1D,
NR1H4, LCK, IRS4, VDR, TRIM25, NR2F6, CASP10, WTIP, ZMIZ1, AMFR, CHUK, MUL1, SKIC8, S100A2, PLEC, ARIH2, CDK7, MAPKAPK2, PARD6B, BTRC, ABL1, TLK2, RAB14, ARF6, DCST1,
ANK2, S100A6, CDC42, KMT2A, TRIM37, HRAS, NEK6, KMT2B, BCR, WIPI1, S100A7, XRCC1, MAPK10, STK11, ACTN1, SMURF1, NR0B1, DCUN1D1, MARK2, TJP1, NLRP2, DGKZ, RAD18, GATAD2B, MAPK9,
PHC2, GAK, L3MBTL1, CDC25B, RAB7A, PAK1, NOL3, RNF34, NFYC, PKMYT1, NBN, CCAR1, MALT1
